MAZ
Homo sapiens, miEAA, miRTarBase mature

microRNAs (122):
hsa-miR-1180-3p, hsa-miR-122-5p, hsa-miR-1226-3p, hsa-miR-124-3p, hsa-miR-1249-5p, hsa-miR-1273h-5p, hsa-miR-1470, hsa-miR-147a, hsa-miR-148b-3p, hsa-miR-149-3p, hsa-miR-181a-5p, hsa-miR-193b-3p, hsa-miR-198, hsa-miR-204-3p, hsa-miR-2114-5p, hsa-miR-222-3p, hsa-miR-27a-5p, hsa-miR-296-3p, hsa-miR-29a-3p, hsa-miR-29b-3p, hsa-miR-29c-3p, hsa-miR-30b-3p, hsa-miR-30c-1-3p, hsa-miR-30c-2-3p, hsa-miR-30d-5p,
hsa-miR-3148, hsa-miR-3150b-3p, hsa-miR-3151-5p, hsa-miR-324-5p, hsa-miR-326, hsa-miR-331-3p, hsa-miR-34a-5p, hsa-miR-34c-5p, hsa-miR-3622b-5p, hsa-miR-365a-5p, hsa-miR-365b-5p, hsa-miR-3670, hsa-miR-3689a-3p, hsa-miR-3689b-3p, hsa-miR-3689c, hsa-miR-3911, hsa-miR-421, hsa-miR-4253, hsa-miR-4292, hsa-miR-4308, hsa-miR-4425, hsa-miR-4447, hsa-miR-4464, hsa-miR-4469, hsa-miR-4472,
hsa-miR-449a, hsa-miR-449b-5p, hsa-miR-4524b-3p, hsa-miR-4646-5p, hsa-miR-4652-5p, hsa-miR-4667-3p, hsa-miR-4668-5p, hsa-miR-4685-5p, hsa-miR-4728-5p, hsa-miR-4733-3p, hsa-miR-4747-5p, hsa-miR-4748, hsa-miR-4761-3p, hsa-miR-4784, hsa-miR-4795-5p, hsa-miR-4797-5p, hsa-miR-483-3p, hsa-miR-491-5p, hsa-miR-5010-3p, hsa-miR-505-3p, hsa-miR-5087, hsa-miR-5196-5p, hsa-miR-5693, hsa-miR-600, hsa-miR-604,
hsa-miR-6124, hsa-miR-615-3p, hsa-miR-615-5p, hsa-miR-644a, hsa-miR-647, hsa-miR-651-3p, hsa-miR-6511a-3p, hsa-miR-6511b-3p, hsa-miR-6732-5p, hsa-miR-6742-5p, hsa-miR-6749-3p, hsa-miR-6752-3p, hsa-miR-6753-5p, hsa-miR-6758-5p, hsa-miR-676-5p, hsa-miR-6760-3p, hsa-miR-6761-5p, hsa-miR-6762-3p, hsa-miR-6779-5p, hsa-miR-6780a-5p, hsa-miR-6785-5p, hsa-miR-6788-5p, hsa-miR-6791-5p, hsa-miR-6796-5p, hsa-miR-6797-5p,
hsa-miR-6799-5p, hsa-miR-6801-3p, hsa-miR-6810-3p, hsa-miR-6818-5p, hsa-miR-6823-5p, hsa-miR-6835-3p, hsa-miR-6835-5p, hsa-miR-6837-5p, hsa-miR-6856-5p, hsa-miR-6861-3p, hsa-miR-6862-5p, hsa-miR-6883-5p, hsa-miR-7-5p, hsa-miR-7106-5p, hsa-miR-7112-5p, hsa-miR-7113-5p, hsa-miR-7159-5p, hsa-miR-7704, hsa-miR-875-3p, hsa-miR-877-3p, hsa-miR-887-5p, hsa-miR-92a-1-5p
